Organism: Drosophila melanogaster
Source: FlyEnrichr library GO Biological Process GeneRIF Predicted zscore
Set type: genes predicted for the term from their co-expression with genes already linked to it

Genes (25):
- Acf (ATP-dependent chromatin assembly factor large subunit)
- asp (abnormal spindle)
- Blm (Bloom syndrome helicase)
- Cenp-C (Centromeric protein-C)
- Dcr-1 (Dicer-1)
- Hira (hira)
- Marcal1 (Marcal1)
- Mcm2 (Minichromosome maintenance 2)
- msk (moleskin)
- mu2 (mutator 2)
- mus101 (mutagen-sensitive 101)
- nito (spenito)
- Nup154 (Nucleoporin 154kD)
- Nup358 (Nucleoporin 358kD)
- pds5 (precocious dissociation of sisters 5)
- PolD1 (DNA polymerase delta subunit 1)
- PolG1 (DNA polymerase gamma subunit 1)
- PolH (DNA polymerase eta)
- rig (rigor mortis)
- rod (rough deal)
- Sas-4 (Spindle assembly abnormal 4)
- Spc105R (Spc105-related)
- srl (spargel)
- Sym (Symplekin)
- woc (without children)

Gene list: meiotic DNA integrity checkpoint (GO:0044778)
